GO term: positive regulation of MyD88-dependent toll-like receptor signaling pathway
Species: Macaca mulatta
Database: Gene Ontology annotations
Description: Any process that activates or increases the frequency, rate, or extent of MyD88-dependent toll-like receptor signaling pathway.
Identifier: GO:0034126
Synonyms: positive regulation of MyD88-dependent TLR signaling pathway; positive regulation of MyD88-dependent toll-like receptor signalling pathway
Parent terms: is a positive regulation of toll-like receptor signaling pathway; is a regulation of MyD88-dependent toll-like receptor signaling pathway
Regulates: positively regulates MyD88-dependent toll-like receptor signaling pathway
Aspect: biological process
Evidence codes: IEA electronic annotation

Genes annotated directly (1):
- CCDC134 (coiled-coil domain containing 134): involved in, IEA
